Set: TG(18:1(9Z)/16:0/22:5(7Z,10Z,13Z,16Z,19Z))[iso6]
Species: Homo sapiens
Database: Harmonizome dataset HMDB Metabolites of Enzymes
Link: http://www.hmdb.ca/metabolites/HMDB10454
Set type: metabolite
Association: protein-metabolite associations by manual literature curation
Measurement: association by literature curation

Genes (26):
- PNLIP (pancreatic lipase)
- MTTP (microsomal triglyceride transfer protein)
- PNPLA3 (patatin like domain 3, 1-acylglycerol-3-phosphate O-acyltransferase)
- PNLIPRP1 (pancreatic lipase related protein 1)
- CEL (carboxyl ester lipase)
- DGAT1 (diacylglycerol O-acyltransferase 1)
- PNPLA4 (patatin like domain 4, phospholipase and triacylglycerol lipase)
- MOGAT1 (monoacylglycerol O-acyltransferase 1)
- CES1 (carboxylesterase 1)
- PNLIPRP2 (pancreatic lipase related protein 2 (gene/pseudogene))
- LIPG (lipase G, endothelial type)
- MGLL (monoglyceride lipase)
- APOC2 (apolipoprotein C2)
- DGAT2 (diacylglycerol O-acyltransferase 2)
- GPAT3 (glycerol-3-phosphate acyltransferase 3)
- MOGAT3 (monoacylglycerol O-acyltransferase 3)
- MOGAT2 (monoacylglycerol O-acyltransferase 2)
- LIPC (lipase C, hepatic type)
- LPL (lipoprotein lipase)
- PLIN4 (perilipin 4)
- LIPF (lipase F, gastric type)
- PLB1 (phospholipase B1)
- PNPLA2 (patatin like domain 2, triacylglycerol lipase)
- PNLIPRP3 (pancreatic lipase related protein 3)
- P4HB (prolyl 4-hydroxylase subunit beta)
- LIPE (lipase E, hormone sensitive type)
